Organism: Homo sapiens
Source: ChEA3 tissue library, liver
Content: genes co-expressed with the factor in samples of this tissue

Co-expressed genes (300):
FGFR3P5, RP11-320J16.1, RP1-172B20.6, XXBAC-BPG118E17.10, ACE3P, CTD-2007F2.1, OR7E18P, TRIM60P16, SERBP1P2, OR4D7P, OR7G3, RAB9AP4, ZNF619P1, NTAN1P3, DEFB106A, GS1-466O4.2, SPRR2G, OR5BD1P, RP11-1072C15.7, RP11-412B14.2, XPO6P1, RP11-220H4.2, NTF6G, RP1-139D8.6, RP11-449J3.3,
RFPL4AP1, SUPT20HL1, BUB3P1, RARRES2P5, RP11-302F12.2, RP11-340I6.4, RP11-568G20.2, RP11-56P9.5, SLC25A51P2, RP11-114H7.2, RP11-93O17.1, OFD1P18Y, NDUFA5P1, RP3-340H11.2, AC008265.2, FAM231A, SNRPEP8, CLIC4P3, RP11-444B24.2, IPPKP1, ZNRF4, HAUS6P2, DEFB121, GOLGA2P2Y, SEPTIN7P4,
TET1P1, IGKV3D-25, PSMB11, RP11-318I4.2, NDUFB4P3, CTD-2267D19.7, NEFHP1, TRAV39, TBX22, RP11-536C10.1, BAK1P2, PRR13P7, RP11-498E11.2, TRGVB, RP11-641A6.8, OR6C7P, CTB-83J4.3, OR10J9P, TRBV6-7, CTC-447K7.1, TRAV27, AC138517.5, SDR9C7, SIRPD, RP11-30P21.2,
C1DP2, RP11-52B19.1, H3P41, RP11-963H1.1, UQCRHP3, YBX1P5, HNRNPLP1, RPL23AP56, RP11-240E2.2, RPL5P13, RP3-520B18.1, RP11-471G13.2, PES1P2, RP11-744K17.8, SUMO1P1, OXGR1, RP11-638L3.4, RP11-405F3.2, HSPE1P14, RPS12P10, PCMTD1P1, RP11-347H15.3, RP11-467L19.6, RP11-742D12.1, IGLV3-13,
AC093716.1, TRAV8-1, PGDP1, CCR12P, RP11-745I13.1, RP1-102G20.2, RP11-334E6.2, TRAV7, HIGD1AP5, RPL14P5, SPEM2, RP11-876N24.1, TRDV3, TBL1YP1, TRIM49C, AC060834.2, RP11-216N21.2, MUPP, RPS15AP27, RP11-106D4.3, RP4-673D20.6, VSTM1, RP11-795A2.3, MNDA, RP11-293B20.2,
RP11-46I8.4, ACTR3BP3, NANOGP8, FCF1P6, KB-1042C11.1, AP1B1P1, CAPSL, RP11-334E6.4, EDDM3CP, CTD-2545M3.6, RP11-74D7.1, RP11-753B7.2, GNAI2P1, RP11-44F14.4, AC005094.2, RPSAP73, CLUHP8, CDC14C, RP11-56H16.1, TGM6, CPNE9, PRELID3BP1, OR7E22P, POU5F1P6, MTCYBP13,
ZNF705B, CICP7, FCN1, RP11-368M16.10, DEFB126, PILRA, KRT72, RP3-388M5.8, ANP32CP, WARS2P1, RP11-986G18.3, RP11-509M23.1, IGFL1P2, MCCD1P1, RP11-191A15.2, CTD-2509G16.1, RP11-368J22.2, DYNLL1P2, CMTM2, RP3-477M7.5, CLEC4A, IL17F, RPL32P33, C1orf185, RPL9P33,
RP11-275A14.1, RP11-409O11.3, SPATA31A1, ANAPC10P1, LST1, AC069213.4, PPP1R2P5, AC104306.1, RP11-214J9.1, AC011380.8, AC025750.7, ANKRD62P1, IGHV4OR15-8, RPL21P103, NIFKP1, MED15P6, RP1-66H9.1, HADHAP1, PROK2, RANP8, CEACAMP3, AC008753.3, CH17-13I23.2, TRAV2, RBISP1,
RPSAP71, FAM204BP, RP13-672B3.5, APOBEC3A, RPS2P52, RP11-44F14.1, SIRPB1, HNRNPA3P1, CD300LB, RP11-27M5.1, CTB-1048E9.7, SNRPFP4, C19orf38, KRT32, ANKDD1B, CKLF-CMTM1, CHAT, CHRFAM7A, RP11-357G3.1, RP11-184C23.1, MTND5P2, NIFKP3, CMTM1, TRIM63, FCGR3B,
RAP2B, DMRT1, SIGLEC5, KCNC1, RP11-380G5.3, CD52, RP11-597G23.1, S100Z, TSBP1, RPL23AP39, RP11-430G17.1, OR2R1P, RP11-85G20.1, MYBPHL, RP11-488L18.1, ARF4P4, RPL12P8, TRAV20, SNRPCP19, PADI2, RP11-934B9.3, CCR3, RP11-439E19.6, FAM197Y4, RPL21P127,
CCNQP1, EIF3LP3, RPS20P32, OR5M8, RP11-33E15.1, RP11-122G18.9, SPATA3, OST4, HMGB1P4, RPSAP49, MKRN6P, RUBCNL, CCNB2P1, RD3L, AC007325.1, PDCD10, TMEM50A, RP11-510M2.7, B4GALNT2P1, CD300LF, ZNF438, RP11-330H6.5, RP3-408N23.4, IL3, RGS18,
BCL2A1, GLYATL2, AIF1, ADIG, EVI2B, AC004899.3, AL590762.6, KRT17P5, RP11-7D5.2, RP11-326I11.1, NUTM1, DRD5P1, MRPS18AP1, DMRTC2, TP53TG3E, PRIMPOL, AP000866.1, P2RY13, BNIP3P11, RP4-576H24.2, RP11-546B8.5, RP5-882O7.4, ELSPBP1, SELL, GHC-210E9.2

Transcription factor: PAX1 (paired box 1)
